GO0006397 mrna processing
Homo sapiens, miEAA, miRWalk GO mature

microRNAs (156):
hsa-miR-98-5p, hsa-miR-27b-3p, hsa-miR-769-5p, hsa-miR-320b, hsa-miR-19b-3p, hsa-miR-874-3p, hsa-miR-92b-3p, hsa-miR-192-5p, hsa-miR-548a-3p, hsa-miR-34c-5p, hsa-miR-940, hsa-miR-125a-5p, hsa-miR-30c-2-3p, hsa-miR-708-5p, hsa-miR-92a-3p, hsa-miR-877-3p, hsa-miR-324-3p, hsa-let-7c-5p, hsa-miR-421, hsa-miR-17-3p, hsa-miR-106a-5p, hsa-miR-183-5p, hsa-miR-148a-3p, hsa-miR-361-5p, hsa-miR-128-3p,
hsa-miR-30d-5p, hsa-miR-1236-3p, hsa-miR-542-5p, hsa-miR-376a-5p, hsa-miR-16-5p, hsa-miR-200c-3p, hsa-miR-671-5p, hsa-miR-532-3p, hsa-miR-182-5p, hsa-miR-17-5p, hsa-miR-27a-3p, hsa-miR-1229-3p, hsa-miR-760, hsa-miR-877-5p, hsa-miR-130b-5p, hsa-miR-423-3p, hsa-miR-29c-3p, hsa-miR-18a-3p, hsa-miR-335-5p, hsa-let-7d-5p, hsa-miR-26b-5p, hsa-miR-10a-3p, hsa-miR-424-5p, hsa-miR-34a-5p, hsa-miR-330-3p,
hsa-miR-181a-5p, hsa-miR-363-3p, hsa-miR-196a-5p, hsa-miR-425-3p, hsa-miR-15a-5p, hsa-miR-7-5p, hsa-miR-194-5p, hsa-miR-450a-5p, hsa-miR-132-3p, hsa-miR-935, hsa-miR-320d, hsa-miR-424-3p, hsa-miR-124-3p, hsa-miR-1301-3p, hsa-miR-103a-3p, hsa-miR-222-3p, hsa-miR-505-5p, hsa-let-7b-5p, hsa-miR-4286, hsa-miR-33a-5p, hsa-miR-130b-3p, hsa-miR-140-5p, hsa-miR-106b-5p, hsa-miR-101-3p, hsa-miR-29b-3p,
hsa-miR-21-5p, hsa-miR-22-5p, hsa-miR-615-3p, hsa-miR-505-3p, hsa-miR-193a-3p, hsa-miR-9-5p, hsa-miR-186-5p, hsa-miR-324-5p, hsa-miR-151a-5p, hsa-miR-30a-3p, hsa-miR-372-3p, hsa-miR-181b-5p, hsa-miR-744-5p, hsa-miR-93-3p, hsa-miR-1-3p, hsa-let-7a-5p, hsa-miR-30a-5p, hsa-miR-1914-3p, hsa-miR-197-3p, hsa-miR-149-5p, hsa-miR-30c-5p, hsa-miR-378a-5p, hsa-miR-1226-3p, hsa-miR-500a-5p, hsa-let-7f-5p,
hsa-miR-34b-5p, hsa-miR-503-5p, hsa-miR-590-3p, hsa-miR-23b-3p, hsa-let-7e-5p, hsa-miR-191-5p, hsa-miR-25-3p, hsa-miR-20a-5p, hsa-miR-15b-5p, hsa-miR-498-5p, hsa-miR-215-5p, hsa-miR-342-3p, hsa-miR-378a-3p, hsa-miR-107, hsa-miR-455-3p, hsa-miR-339-5p, hsa-miR-331-3p, hsa-miR-221-3p, hsa-miR-423-5p, hsa-miR-32-5p, hsa-miR-24-3p, hsa-miR-425-5p, hsa-miR-26a-5p, hsa-miR-96-5p, hsa-miR-218-5p,
hsa-miR-376a-3p, hsa-miR-361-3p, hsa-miR-374b-5p, hsa-miR-1260b, hsa-miR-23a-3p, hsa-miR-1180-3p, hsa-miR-1913, hsa-miR-484, hsa-miR-320a-3p, hsa-miR-155-5p, hsa-miR-375-3p, hsa-miR-10b-5p, hsa-miR-214-3p, hsa-miR-652-3p, hsa-miR-100-5p, hsa-miR-296-3p, hsa-miR-125b-5p, hsa-miR-93-5p, hsa-miR-148b-3p, hsa-miR-193b-3p, hsa-miR-99a-5p, hsa-miR-195-5p, hsa-miR-18a-5p, hsa-miR-10a-5p, hsa-miR-210-3p,
hsa-miR-1296-5p, hsa-miR-22-3p, hsa-miR-200a-3p, hsa-miR-625-5p, hsa-miR-141-3p, hsa-miR-302d-3p
